Organism: Gallus gallus
Source: Gene Ontology annotations
Aspect: biological process
Evidence codes: IBA biological aspect of ancestor; IEA electronic annotation

Genes annotated directly (4):
- FAS (Fas cell surface death receptor): involved in, IBA; IEA
- MAP2K1 (mitogen-activated protein kinase kinase 1): involved in, IEA
- MAP2K2 (mitogen-activated protein kinase kinase 2): involved in, IEA
- NBR1 (NBR1, autophagy cargo receptor): involved in, IEA

Further genes annotated to more specific terms (14):
ARL6IP5, C1orf106, EIF2AK2, FOXM1, FOXO1, KLHDC10, LOC107049953, LOC107050692, PDCD10, QARS, STK25, TAOK1, TAOK3, TGFB2

GO term: regulation of stress-activated MAPK cascade
Any process that modulates the frequency, rate or extent of signal transduction mediated by the stress-activated MAPK cascade.
Identifier: GO:0032872
Synonyms: regulation of p38 MAPK signaling; regulation of p38 MAPK signalling; regulation of stress-activated MAPK signaling pathway; regulation of stress-activated MAPK signalling pathway; regulation of stress-activated MAPKKK cascade; regulation of stress-activated MAPKKK signaling pathway
Parent terms: is a regulation of MAPK cascade; is a regulation of stress-activated protein kinase signaling cascade
Regulates: regulates stress-activated MAPK cascade
Child terms with annotated genes: negative regulation of stress-activated MAPK cascade (3); positive regulation of stress-activated MAPK cascade (11)
